SDC1 (Homo sapiens): relations recorded in MSigDB transcription factor motif sets

SDC1 has its expression controlled by AR; CDC5L; GTF3A; HNF1A; LEF1; MAX; MAZ; MYB; MYC; NR3C1; PAX2; PGR; SP1; STAT1; STAT3; STAT5A; STAT5B; TCF3.